regulation of actin filament organization (GO:0110053)
Mus musculus, miEAA, GO Annotations indirect mature

microRNAs (21):
mmu-miR-181a-5p, mmu-miR-466d-3p, mmu-miR-466p-3p, mmu-miR-206-3p, mmu-miR-467g, mmu-miR-466f-3p, mmu-miR-223-3p, mmu-miR-324-3p, mmu-miR-467f, mmu-miR-466c-3p, mmu-miR-1b-5p, mmu-miR-1a-3p, mmu-miR-425-5p, mmu-miR-19b-3p, mmu-miR-466e-3p, mmu-miR-466a-3p, mmu-miR-664-3p, mmu-miR-466b-3p, mmu-miR-222-3p, mmu-miR-297b-3p, mmu-miR-7b-5p
